# very long chain fatty acid biosynthesis

Organism: Saccharomyces cerevisiae
Source: YeastCyc, ConsensusPathDB

Genes (5):
- ELO2 (fatty acid elongase ELO2)
- ELO3 (fatty acid elongase ELO3)
- IFA38 (ketoreductase)
- PHS1 (enoyl-CoA hydratase PHS1)
- TSC13 (trans-2-enoyl-CoA reductase (NADPH) TSC13)
